Disease: Combined immunodeficiency due to IKBKB deficiency
Species: Homo sapiens
Database: Orphanet rare diseases and associated genes
Description: A rare, genetic form of primary immunodeficiency characterized by life-threatening bacterial, fungal and viral infections with the onset in infancy, and failure to thrive. Typically, hypogammaglobulinemia or agammaglobulinemia and normal levels of T and B cells are present.
Identifier: ORPHA:397787
Parent terms: is a Combined immunodeficiency with low immunoglobulins and normal B cells

Associated genes (1):
- IKBKB (inhibitor of nuclear factor kappa B kinase subunit beta): disease-causing germline mutation(s) (loss of function), PMID:24369075
